primary autosomal recessive microcephaly 16
Homo sapiens, Alliance of Genome Resources disease annotations

A primary autosomal recessive microcephaly that has material basis in homozygous or compound heterozygous mutation in the ANKLE2 gene on chromosome 12q24.

Identifier: DOID:0070289
Synonyms: ANKLE2-RELATED CONDITION; MCPH16
Parent terms: is a autosomal recessive primary microcephaly
Evidence codes: IAGP association of genotype and phenotype; IEA electronic annotation

Associated genes (1):
- ANKLE2 (ankyrin repeat and LEM domain containing 2): implicated, IAGP | implicated via orthology, IEA based on Ankle2 (Dme), ankle2 (Dre)
